Organism: Homo sapiens
Source: Harmonizome dataset CCLE Cell Line Gene CNV Profiles
Set type: cell line
Association: gene-cell line associations by copy number variation of gene across cell lines
Measurement: copy number variation by microarray

High copy number (224):
NALCN, MIR548AJ2, CBLL2, MBTPS2, YY2, SMPX, KLHL34, CNKSR2, CHRNA2, SCARA3, TRIM35, STMN4, CCDC25, MIR3622A, MIR3622B, PTK2B, PHEX, PHEX-AS1, CLU, SMS, PTCHD1-AS, ECM2, CCDC57, BLTP3B, CENPP,
EPHX2, SMG7, SMG7-AS1, NCF2, APOBEC4, ARPC5, TSEN15, COLGALT2, SHLD2P1, NMNAT2, NDUFA10, LOC150935, MIR4269, OR6B2, OR6B3, PRR21, MIR4786, COPS9, OTOS, RGL1, LAS1L, ZC3H12B, FRMD8P1, ACKR3, MTERF4,
PPP1R7, MIR149, PP14571, MIR2467, MGC16025, LOC200772, GPC1, CAPN10, RNPEPL1, DUSP28, GPR35, ANKMY1, MIR4441, ZC4H2, AQP12B, DRC11, SNED1, STK25, KLHL4, ASB1, GBX2, SEPTIN2, IFT54, ANO7, PNMA8A,
CCDC8, PASK, HDLBP, TWIST2, FLJ43879, AQP12A, AGXT, MAB21L4, HEPH, ZNF468, FARP2, LINC01107, CATSPER2, LRRFIP1, RBM44, ASB18, COL6A3, AGAP1, EDA2R, MIR223, MIR4440, RAMP1, ZNF285, MLPH, HES6,
LOC643387, PER2, LOC151174, ILKAP, ESPNL, PRLH, RAB17, COPS8, UBE2F, SCLY, UBE2F-SCLY, KLHL30, NANOS2, NOVA2, PGLYRP1, CCDC61, MIR769, PPP5C, HIF3A, VSIG4, HDAC4, FBXO46, SIX5, LOC388553, DMWD,
DMPK, DKFZP434J0226, IGFL3, IGFL2, IGFL4, IGFL1, PDCD1, RTP5, CKMT1A, SYMPK, FOXA3, IRF2BP1, MYPOP, KIF1A, MSN, RSPH6A, THAP4, PCDH9, BOK, DACH2, ATG4B, DTYMK, TIMM8A, TAF7L, DRP2,
CENPI, SSX3, SSX1, DDX53, ARMCX5-GPRASP2, TMSB15A, GPRASP3, ARMCX5, NXF4, GLA, HNRNPH2, GPRASP2, GPRASP1, CSTF2, ZNF711, SNORD92, ING5, RAB9B, NEU4, RAB40AL, BEX1, BEX5, LINC00630, TCEAL2, NXF5,
RPL36A, BTK, ARMCX1, TCEAL6, ARMCX4, ARMCX6, RPL36A-HNRNPH2, ZMAT1, SRPX2, SYTL4, NOX1, TNMD, UBE2DNL, POF1B, SNORD53, PLP1, LOC286437, ZCCHC18, ARMCX2, ARMCX3, NXF3, TSPAN6, APOOL, MIR548AN, GLRA4,
TMEM31, MORF4L2-AS1, MORF4L2, TCEAL4, TCEAL3, TCEAL1, FAM199X, ESX1, PCDH19, SATL1, BEX3, TCEAL9, BEX2, BEX4, TCEAL7, WDR43, SCARNA23, D2HGDH, TCEAL8, TCEAL5, SUPT20HL1, PDK3, ARX, POLA1

Low copy number (499):
FTO, KCNG4, IFIT1B, CASC16, IFIT1, IFIT2, IFIT3, FAM245A, NUTM2D, ST20-MTHFS, MTHFS, FLJ33534, NETO2, DNAJA2, BET1, TFPI2, GNG11, GNGT1, MIR4652, MIR653, MIR489, HEPACAM2, EBF1, MYLK3, ORC6,
VPS35, HDIP1, CH25H, LIPA, FAS-AS1, MIR4679-1, GABRG1, FAS, MIR4679-2, ANKRD22, LIPN, PARP12, GSTA4, PHKB, FZD1, CYP51A1, LRRD1, GATAD1, MGC16142, PEX1, RBM48, SAMD9, SAMD9L, FAM133B, MTERF1,
VPS50, STAMBPL1, ACTA2, GPT2, SLC16A7, DPY19L2P4, GABRA2, LIPM, LIPF, LIPJ, LPCAT2, SRI, STEAP4, TEX47, SLC25A40, DBF4, PLXNA2, N4BP1, ANKIB1, KRIT1, AKAP9, PPP4R3C, VENTXP1, MAGEB6, ANKRD26P1,
SHCBP1, STEAP1, CALCR, TASL, GK, CLDN12, MIR4678, MINPP1, LIPK, IRX6, KLK2, LOC100507577, SIAH1, ABCC11, TMEM243, GRM3, TP53TG1, CROT, ABCB4, CBLN1, C16orf78, ABCB1, RUNDC3B, MAGEB3, MAGEB1,
MAGEB2, MAGEB4, CDK6, DCAF8L1, MAGEB10, MAGEB18, RNLS, STEAP2, PUS7, FTHL17, TAB3, NR0B1, FAM47C, KLLN, PTEN, ATAD1, ABCC12, ELAPOR2, DMTF1, ITFG1, ITGA9, CFAP69, DYNLT3, CYBB, XK,
CFAP47, H2AP, MAGEB16, MMP2, LONP2, PAPSS2, CYLD, UBE2MP1, GTPBP10, TTC27, KCNC4, USP9X, CXorf38, MED14, ATP6AP2, MPC1L, DDX3X, LOC100132831, NYX, DCAF8L2, KCNQ1OT1, FAM47B, PRRG1, KCNG2, CSTF2T,
IRX5, CRNDE, IRX3, CFL1P1, SALL1, NOD2, CNEP1R1, SNX20, ADCY7, HEATR3, BRD7, BABAM2, ADAM22, OTC, RPGR, MID1IP1, TOX3, LINC00919, AKTIP, LOC643802, LOC439994, EPHA3, TMEM47, MIR548F5, FAM47A,
LINC02911, TENT4B, ESRRG, RPGRIP1L, CELF2, MED26, LANCL3, CDK14, ZNF423, TBL1X, TSPAN7, PLG, NKD1, AGPAT4-IT1, GARIN6, LINC01281, AGPAT4, ZDHHC14, SHROOM4, MAP3K4, GREB1, LINC01106, RBL2, FGF19, CASK,
SSH3, ANKRD13D, LTO1, CCND1, TBP, PDCD2, PSMB1, TOP6BL, RCE1, LRFN4, CHD9, PPP1CA, RAD9A, TBC1D10C, BCOR, CLCF1, RIN1, BRMS1, B3GNT1, SLC29A2, CD248, LOC154449, DLL1, MIR4644, DOC2GP,
NDUFV1, NUDT8, FAM120B, ACY3, TBX10, GSTP1, CAHM, PTPRCAP, GPR152, RPS6KB2, TMEM134, CORO1B, CABP4, CDK2AP2, CARNS1, CABP2, ALDH3B2, LINC00602, FARSB, MYEOV, C11orf86, PC, ACTN3, RBM14, CCDC87,
CCS, ZDHHC24, EIF1AD, CATSPER1, GAL3ST3, SF3B2, BANF1, CST6, RBM4, RBM14-RBM4, RBM4B, SPTBN2, GRK2, KDM2A, ISL2, DYNLT2, C6orf120, PHF10, ERMARD, FGF4, CNIH2, YIF1A, TMEM151A, PACS1, POLD4,
RAB1B, KLC2, BBS1, NPAS4, SART1, DKFZp451B082, PITPNM1, AIP, SMG1P5, TBXT, CCDC140, MOGAT1, RHOD, SFT2D1, PRR18, MPC1, LOC100289495, MIR1913, IL1B, IL1A, CKAP2L, IL37, TSGA10IP, SLC20A1, FLJ42351,
CHCHD5, RNASEH2C, TTL, KAT5, POLR1B, AP5B1, NRXN1, PELI3, MRPL11, LINC00242, THBS2, PACRG-AS1, FGF3, MIR3939, DACT2, DPP3, SYT12, RPS6KA2-IT1, IL36G, C11orf68, DRAP1, CTSF, SNX32, CTSW, FIBP,
CCDC85B, FOSL1, GPR31, MRGPRF, C6orf118, EPHA4, LINC00473, PAX3, SGPP2, RNASET2, ACSL3, ZC3H8, ZC3H6, RGPD8, MUS81, KCNK7, CEP43, MRGPRD, LINC00574, TCP10L3, C11orf24, TPCN2, LOC100130987, ERAP2, AFDN-DT,
MIR548K, FADD, MIR5692A1, MERTK, TMEM87B, SHISA6, AFDN, CFL1, HGC6.3, PPFIA1, TRIM49, BUB1, CTTN, IGHMBP2, TCP10L2, SCYL1, FAM89B, ZNRD2, EHBP1L1, ZNRD2-DT, RELA, MIR4489, SIPA1, MIR4690, MAP3K11,
NDUFS8, ALDH3B1, MIR4691, ANO1, MRPL21, ANAPC1, LTBP3, MALAT1, MIR4267, MIR612, KIF25, FBLN7, WDR27, PCNX3, OVOL1, EFEMP2, CDC42EP2, POLA2, TCIRG1, KMT5B, NEAT1, DISP1, ZBED4, PDE10A, GAL,
TESMIN, MAJIN, TTLL2, GPHA2, CCR6, NAALADL1, SNX15, SAC3D1, ARL2-SNX15, BATF2, ARL2, ZNHIT2, TM7SF2, CDCA5, ZFPL1, VPS51, FRMD1, CHKA, LRP5, SCGB1A1, MTLN, MALL, FRMD8, PPP2R5B, FAU,
SYVN1, MRPL49, CATSPERH, CDC42BPG, SLC22A20P, AHNAK, EHD1, UNC93B1, LOC100507334, KCNQ1, SCGB2A1, SCGB1D1, SCGB1D2, FTH1, MIR611, TMEM258, FEN1, SLC25A45, TIGD3, MIR5192, CCT4, FAM161A, PLAAT5, ASRGL1, DPF2,
ASIC2, SNORD27, SNORD26, SNORD29, SNHG1, SNORD30, SNORD28, SNORD25, SNORD22, SLC3A2, SNORD31, ZBTB3, POLR2G, TTC9C, TMEM179B, TAF6L, TMEM223, HNRNPUL2, NUTM2A-AS1, HNRNPUL2-BSCL2, SRPX, SHANK2-AS1, TMEM17, SLC22A9, SLC22A10,
PPP6R3, GANAB, INTS5, SNORA57, UBXN1, CSKMT, B3GAT3, C11ORF48, ROM1, UQCC3, TUT1, EEF1G, BEST1, RAB3IL1, FADS2, MIR1908, FADS1, SCGB1D4, MYRF-AS1, MYRF, B3GNT2, CPT1A, SNORA70B, AHSA2P

Gene set: SF539
